Organism: Xenopus tropicalis
Source: Gene Ontology annotations
Aspect: biological process
Evidence codes: IEA electronic annotation

Genes annotated directly: acts upstream of or within, IEA (57):
t2r42 LOC116410967 LOC100495033 t2r24 t2r34 tas2r45 t2r2 t2r38 t2r5 t2r14 t2r8 LOC100494404 t2r36 LOC100494870 t2r4 t2r30 gng13 t2r22 t2r20 LOC100486257 t2r19 LOC100492238 LOC100494566 t2r48 t2r52
gprc6a t2r53 t2r50 LOC101731479 t2r35 t2r13 t2r41 t2r21 t2r26 t2r25 tas2r8 t2r43 LOC116407540 t2r37 tas2r13 tas2r4 t2r49 LOC108648843 t2r10 t2r3 t2r15 t2r46 t2r9 t2r47 tas2r43
tas2r7 t2r23 t2r6 LOC101731190 tas2r39 LOC100492564 t2r17

Further genes annotated to more specific terms (7):
- LOC116411045
- t2r7 (bitter taste receptor 7)
- rtp3a.3 (receptor (chemosensory) transporter protein 3 gene A gene 3)
- gnat2 (guanine nucleotide binding protein (G protein), alpha transducing activity polypeptide 2)
- rtp3e (receptor (chemosensory) transporter protein 3 gene E gene 1)
- rtp3b (receptor (chemosensory) transporter protein 3 gene B)
- rtp3 (receptor transporter protein 3)

GO term: sensory perception of taste
The series of events required for an organism to receive a gustatory stimulus, convert it to a molecular signal, and recognize and characterize the signal. Gustation involves the direct detection of chemical composition, usually through contact with chemoreceptor cells. This is a neurological process.
Identifier: GO:0050909
Synonyms: gustation; sense of taste; taste; taste perception
Parent terms: is a sensory perception of chemical stimulus
Child terms with annotated genes: detection of chemical stimulus involved in sensory perception of taste (60); sensory perception of bitter taste (60)
